Organism: Homo sapiens
Source: TISSUES (Jensen lab), knowledge channel; confidence from 1 to 5 (part 1 of 2)
Aspect: BrendaTissueOBO

Genes annotated directly: confidence 4, UniProtKB-RC (4841):
MMACHC, DNAJB4, SYDE1, YWHAG, SEC24B, XRCC4, AP1B1, CCT8, ENTPD1, SLC19A3, TFRC, PCNA, SUCLA2, ATP5MC3, ASPDH, PABPC4, STK17A, PLCD1, ACBD4, CAMKK1, MAF1, DAB2, PIBF1, ERGIC2, HSPG2,
SLC5A9, GGT2P, METTL1, GATM, NAIP, PHF12, KNOP1, PHYHIPL, KANK1, ZNF598, IFNW1, COQ9, ASPN, OPTN, OVCA2, RB1, NAGK, MAP2K2, NR2F2, IDH2, SELENON, BIRC2, RANBP1, PSMF1, DNAJC6,
SESN2, CFHR2, KDM5A, DPP7, UTP14A, RPL34, RPS5, TPGS2, TBX3, BCL2L10, CYP51A1, CTBP1, AKAP17A, IL22RA1, KPNB1, SSH1, SCARF1, TXLNA, NAP1L1, ESAM, SMC1A, STRIP1, FLG, AUH, SYNE1,
APP, RC3H1, NAMPT, PDLIM7, ARID1B, SLC25A18, CDC42BPB, SNRNP70, H4C3, HAMP, SGSH, PSMD12, C8G, SLC4A2, TRIM28, PSMA2, SEPSECS, CAMSAP3, OAS1, PSMD6, CCDC61, RRAS2, ADAMTS13, GLUD1, IARS2,
MMP19, ARHGEF7, NARS2, TMEM115, EIF2S1, XRN1, ITPRIPL2, CDK9, TOX4, ACAD10, HSPA4, RPSA, LDHB, AFF4, SLC9A1, CMTM4, CHMP6, FDPS, APCS, SAE1, MIDEAS, APOA4, SCCPDH, SLC4A7, RBM17,
FGA, GAS1, TTC28, NME2, PAFAH1B1, NDRG2, ENOSF1, FMO3, OLA1, ING5, HIF1A, ASB11, NUDT6, BCAS3, ME1, ATP6AP2, NGFR, ADSL, TXN, NOS3, SLC13A5, CALML5, DENR, SULT1A4, ISCU,
LGR4, NR3C1, GHR, GP9, EFNA1, PARP1, AP1M1, JCAD, NIPSNAP3A, SLC39A14, TRIP6, ALCAM, PEX11A, ACADM, PSMB7, CLCC1, FDXR, ACTR1B, PML, RHBDF2, CCNH, SLC27A6, RAN, FAM169A, EIF5A,
FXYD2, RBBP9, TADA3, TCP1, PITRM1, CD2BP2, FDX1, AASDHPPT, INPP1, WDR7, CFHR5, SLA, TXNL1, IL18, PDCD6, CEBPA, NSF, ANK3, UBASH3B, CRYBG1, EPB41L2, ACSF2, CALM1, MAP4K5, PFAS,
PSMC4, FBLN1, CYB561D1, SAR1A, SLC44A1, PSMA3, NOC2L, TSPAN4, INTS3, MFAP1, PLXNB2, PRRC2B, JADE2, RGS18, LIMA1, DSP, HOGA1, RPN2, MED1, HMGCS2, MTUS1, SLC27A5, ITGAV, MON2, PUM1,
POR, GSTO1, ZNF112, RAPGEF2, KNG1, ARRB1, FLNC, ABCA9, CALR, SNX18, XYLB, CDK7, MGLL, STK17B, WDR5, CARS1, CYLD, ERC1, HEBP2, FBLN2, ABCC1, CBR4, CAMSAP1, APOA5, HEXA,
SLC2A1, COL4A1, CDC40, NIBAN1, UGT2B10, DNASE2, EZH1, CCL15-CCL14, PRPS1, HNRNPAB, CRYAB, ANKIB1, PLG, PFN1, CPT1A, CACYBP, HYOU1, DDC, TMEM43, ZNF608, HOXB7, PPIL3, NHP2, SLC51A, L2HGDH,
SAMM50, SDHB, ENTPD8, AURKB, TSLIG2, SIPA1L2, S100A4, CPEB4, NECTIN2, CIC, ATXN1L, PDHX, SACK1G, HAO1, CTSF, HOOK1, ARHGAP26, APBA3, MAN1C1, BDH1, NUP188, ZBTB44, ARSA, TAF12, ARHGAP45,
USP11, GCHFR, ITPR2, ATP5PB, CLTA, TPP2, MECR, PTMS, TMEM94, NOS2, DDX1, GCH1, RRAGC, GOT1, ZNF800, RAB8B, CREG1, APBB2, PEG3, PPIH, RGS3, NTRK1, GCKR, NIPSNAP1, NFU1,
AHSA1, DPYSL2, GOLGA2, DNAJB9, G3BP2, RPTOR, SHANK3, ACSM2B, MORC2, TMPRSS2, KDM2B, ELP1, WDR77, BIRC6, NELFB, STRN, CES2, CD38, BCL9L, MIPEP, SARS1, CBX5, KDM4C, ATP12A, SMPDL3A,
LAMB1, CYP4V2, KRT5, TNNC2, ACADS, FLNA, SLC25A13, DBN1, BHMT, PCNT, CTNNA3, SAP30, PLD3, RAB9A, NUMA1, LRRC59, RCN3, HSPH1, PEX3, TFCP2, PLAAT3, ID2, SLC43A1, ATG4B, B5MC82_HUMAN,
GSK3A, HBA2, AMER1, ZNF829, HTRA2, RSL24D1, FBL, HDHD3, SULF2, AKR1A1, ARPC1B, TMX1, NFKB2, ST6GAL1, IGF2, DMGDH, CARMIL1, CLIP1, RRP8, RABEP1, OGDH, LAMC1, BMP3, ACOT4, CYBB,
ATRX, MST1L, FABP3, MAP1S, STK10, QDPR, LAMTOR5, ARHGEF17, GMPPB, ISG15, JCHAIN, JOSD1, C1QB, WDFY3, ZNF583, STIM1, SERPINA1, GPBP1L1, CP, SEC23B, PPP1CA, CUL1, TBC1D17, ENO1, HSPA9,
CEP44, KIF13B, CTBP2, MANEA, TTF1, FGF1, SCP2, MPHOSPH8, PDXDC1, WNK3, H1-5, AGXT2, GLB1, ZNF592, HADH, YWHAE, CNKSR2, HCK, GNAI3, ELP2, UBA2, ZHX3, DLG1, USP39, PCIF1,
ACBD5, C9orf78, FUCA1, TASOR2, VASN, TESK2, PICALM, SEL1L, DEPDC5, EBP, TARDBP, TMEM182, ACSM1, COQ3, ARPC5L, PURB, C4BPA, ZKSCAN1, AZU1, ANXA1, TMOD3, ARSL, HIC1, XRN2, UBC,
CYB5R3, COX6B1, BLOC1S6, GTF2H5, OTUD7B, PRRC2C, ANK1, PRKCQ, TUBA4A, PPT1, USP40, SIRT7, PSD3, SEM1, LYN, DTX3L, MT1F, SLC66A2, UBXN6, SERPINB6, CCL23, OTUB1, PPP1CC, TRIM38, USP9X,
SRPRA, CACTIN, NAPG, PIK3AP1, PAH, AK1, PAPLN, RPS26, MS4A6E, ARPC3, GUK1, GPT, PGM2L1, IFIT3, TRIP10, SEC24C, PARP10, PDS5A, EPS15L1, POLDIP3, PTGES3, MRPL52, PKN1, CLINT1, SUPT7L,
YY1, DLC1, PPP1R7, SEH1L, GBE1, NOTCH2NLA, LNPEP, ATP5ME, SURF2, BAG4, SIPA1L1, HADHB, GBA2, ABI3BP, SERPIND1, MANF, MET, SRSF4, DDX42, CKM, ZFPM1, CEP170B, DDB1, RALGAPA2, SLC20A2,
TPK1, XPO1, IL4I1, NRG4, ARHGEF12, GCG, SAMD1, MED15, ABCB6, BSCL2, GOT2, GPHN, COL14A1, ARMC10, ZNF444, STING1, PSMD11, METTL14, H4C5, SRP68, EPHX2, PRUNE2, PAOX, NAT2, EEF1A1,
UNC93A, NDUFS5, CAMK1, NCSTN, TIMM10, ZXDC, GNL3, PSMD1, NAALADL2, GTF2A1, EFHD2, RAD21, NECAB3, SNRK, CAPZA2, COLEC11, MTF1, PSMD14, IQSEC2, RGL3, S100A11, CCND1, COL6A6, ARID2, CDS2,
BLTP3A, MTA1, USP16, PHKG2, ACP2, NMD3, GBP7, PPP1R13L, RBM14, MTARC2, ADD3, FN1, CHD1L, KCTD20, RPS27L, LIN52, BLZF1, SBF1, MED13, EIF4EBP1, RBM7, ACSM2A, ALDH16A1, HTT, DRAM1,
CAP1, ARID1A, GAS2, PPP1R3E, SDS, BRAP, RPL7A, GRINA, NDUFB11, MIB1, EEFSEC, CD59, BCO2, SECTM1, ARGLU1, ORM1, DOK3, WASHC3, SPTBN2, ZNF22, CYP4F11, ASXL2, STT3B, EEA1, CLPX,
PRDX1, KPNA1, LAMTOR2, DNAJC3, SULF1, SYT12, PPFIBP1, SST, ALDH1B1, MSTO1, FHIP1B, RAVER1, CHST13, INTS13, CAMK2G, PACS2, RFC5, OSBPL2, CDK12, VAMP7, NDUA7_HUMAN, ZHX1, SAFB, TRAPPC12, MARCHF5,
ZNF200, DBNDD1, PNKP, IRS1, IQGAP2, LPIN2, PPP2R1A, DCT, SEC62, NFIC, AGK, XRCC5, GPSM3, NDUFS2, DTYMK, VPS45, TBC1D5, ACAA2, SH3BP2, LRG1, EIF6, EIF3L, EIF4G2, NID1, CNTRL,
PA2G4, CAB39, SPATS2, LONP1, ARRDC1, ASMTL, ZNF638, CD180, ARHGEF10L, SRSF9, LTBR, SLC12A4, PTPN23, VCP, ADAMTSL4, FECH, DAAM2, CTPS2, GRPEL1, HLA-DRB5, FAAH, DMAP1, RPL18, GDAP2, ACOT13,
CHMP4A, FOXJ3, RECQL5, AS3MT, WRNIP1, RIDA, HNRNPM, EPS8, PTER, CD44, RPRD1B, HDAC10, GYPC, CLK3, RASAL3, ABHD14B, MINK1, CTSB, KHNYN, ALKBH5, DIS3L2, FARP1, AARS2, EMC4, NPC1L1,
SLK, EIF2B4, SULT1A1, PDPK1, PTH1R, TMEM87B, TMED4, CNOT12, POF1B, PFKFB1, EDEM3, IFT88, NUP214, ITGB2, CLUH, DOCK2, GIT1, FKBP3, IRF2BP2, MRPL44, LSR, MT-CO2, ARHGEF26, SSR4, DOCK4,
CCNT2, SCARB2, AASDH, RPL39, CYP27A1, BRD9, ESYT2, PRP4K, C1RL, LNPK, TK2, PRKD2, TMED2, PHKA2, POLM, CYP2C8, H3-3A, SYNPO, MOCOS, ACYP2, FGFR2, OGN, HPD, RPS6, ZNHIT6,
MTCH2, CLCN7, AMBRA1, FILIP1L, PSMD13, NUP153, HSD17B6, DMD, ECHS1, UGP2, HIRIP3, AADAT, MACF1, ZC3H18, SPI1, CD68, PGBD1, RPRD1A, CCNDBP1, ASCC3, CPPED1, STT3A, NUP107, INF2, GAK,
DDX46, OXSR1, CEP120, RPS27A, HRNR, CNOT10, KRT13, LRAT, ACOX1, ZNF24, APOL3, H4C16, MLX, CDV3, CNOT2, UVSSA, SLCO1A2, APOC2, DIO1, MAPK13, EPHA2, FAM234A, SENP2, RFLNB, S100A12,
PGM2, POLR2A, SH3RF1, ACTR3, ASF1A, NMT1, GIGYF2, SERPINB9, PRRC1, CLEC3B, PDK3, GLCCI1, TFE3, CCDC90B, CREB1, ECH1, TOMM22, ERBIN, NCKIPSD, SHPK, FXR2, NQO1, ATXN10, ANKFY1, ELF2,
PIAS1, ERFE, CDC7, FDX2, KRT16, DDX41, TARBP2, HNRNPH1, SPTB, DNAJB1, HELZ, STAB1, PDLIM5, DHTKD1, VPS13D, EEF1G, DIP2B, AFAP1, MS4A6A, CD302, SEC63, NUP160, PSMC3, XAB2, ZNF408,
PRKAG1, SNAP23, DBP, CALM2, AUTS2, ZNRF2, SNAP29, ZFAND6, MAPRE1, GLTPD2, ADRA1A, NUCB1, RBM26, RPS14, STX7, ATP13A3, LGALS1, DENND4B, AQP9, SCML4, NCOA2, PPID, SRP9, KIF21A, CD55,
IST1, TLE3, ATAD2B, CYB5A, LMO7, KIF16B, ACY1, TMF1, ACVR1B, TMED10, SIL1, GUSB, SKIC8, MAT1A, SCLY, POLRMT, FCN2, COL1A2, TRAPPC8, CEACAM7, RPAP1, ALDH18A1, SAP30L, RUFY1, STMN2,
NOB1, OSBPL3, DCAF5, MAN1B1, GCSH, SYNPO2, ESF1, NCOA6, STK11, SETD1B, ALDOA, ELF1, SYPL1, PAK1, ZNF628, TMEM105, RPS7, DGAT1, PLXNB1, G3BP1, ABLIM2, STX4, SRC, SPCS3, TACO1,
EHD2, RBM5, SLC25A39, VIM, NUP62, VPS4B, SCAMP3, IQGAP1, C1orf198, RB1CC1, CUL4B, SMARCC1, RRAS, RPL3, SMAP2, NOLC1, HS3ST3A1, DUSP19, PATL1, CETN2, FERRY3, TANK, KAT5, LY96, STX17,
GGT5, TOPORS, MCAM, RFFL, STOML2, VAV2, GBA1, PMVK, CD82, PHRF1, FXR1, LIPA, GSTT2, RIC1, VIRMA, SLC25A11, IRGQ, TNK1, ZNF335, UGT2A3, CCNL1, FAM8A1, CD200R1, GNS, SLC25A19,
NOMO1, MID1, COQ2, KIF13A, GIT2, DENND1C, SEC23IP, ZC3H15, UQCRQ, PLEC, LSM14A, ENPEP, PIP4P2, AKT1S1, ANK2, SF3B3, PELO, PI4K2A, CAPZA1, REPS2, GOLM1, ELMO1, MFAP4, NEDD4L, KCTD7,
EIF4A1, UBAP2L, VTI1B, BCAM, POSTN, LRSAM1, SLC31A1, SLC9A9, CTSD, RIPK1, VSIR, AMOTL2, AFG2A, IKZF3, NCK1, SYNJ1, NIT2, IDUA, RPS28, MGMT, OSGIN1, DKC1, ALAD, PPP6R2, TAF1,
FAAP100, CDH2, AGL, CCT3, F8A3, RAF1, VPS13C, CLDND1, LAP3, SNRPA, ALDH8A1, ABAT, NBN, SNTB2, AK4, PPP4R3A, THUMPD3, EEF2K, PDCD6IP, IDH3G, TEC, NMRK2, MGAT5, TLN1, RPLP2,
HCFC1, DARS1, NEIL2, RPL27, TPD52L2, SMG9, U2AF2, HBA1, HNRNPD, DPT, PLTP, GLYCTK, HEPACAM, TRIM5, LEMD2, SACM1L, EFHD1, PSPC1, STEAP3, IARS1, RBP1, NOP14, FKBP9, IL2RG, PECR,
HARS1, ERMAP, SORL1, HYI, HINT2, GORASP2, RPS27, PTPRA, HMGCL, PRR12, MICAL2, RPL10A, ARF4, SULT1A3, CRK, NDUFAF7, SLC17A2, RILPL1, PLS1, LPGAT1, ODF2, BIN1, SMPD3, RAB3IP, RGS19,
B4GALT1, SKP1, MRC1, ZYX, ME2, CTTN, IMPACT, F10, BUD13, NACA, ACSS3, GFUS, OGT, EPRS1, RUNX1T1, C1R, NTHL1, PPIB, MIA2, MARCO, COX5A, DNTTIP1, TRMT11, GALNS, PAICS,
ABI3, NUP98, FOXA2, STARD3NL, DPP4, MAOB, SULT1B1, PRDX3, FUNDC2, SLC16A1, EMC3, SFXN5, CD4, PCBD1, PTGES2, PCYT1A, UBN2, MMAB, NDUFB9, OTUD4, GIPC1, CELF1, OPA3, IGFBP4, MYH9,
CALR3, FRMD8, PDLIM1, BASP1, SLC7A6OS, MMAA, METTL13, SLC2A10, ALDOC, CYP2E1, SIPA1, BTD, JUP, SORBS2, PWP1, TMEM63A, HS1BP3, EIF2S2, NDRG1, SF1, SH3BP5L, VPS37A, PLBD2, PNKD, RPP30,
CHD2, ZMYND8, H1-4, FGFR4, CSDE1, FMNL1, CTNNA1, LMTK2, NDUFA1, HMGCR, MEF2D, HLA-B, DENND2D, EHHADH, TAOK1, RUVBL2, TNFRSF10C, ADHFE1, LAMA2, STXBP3, BAZ2A, GBF1, GOLGA4, CYP7A1, ERBB3,
MARCKS, F7, CLPTM1L, CPQ, CD109, CAV1, CHAC1, HMGXB4, GNG12, FKBP2, ARID4A, CCN2, TRPM7, AHSG, VAPA, ALDH2, CYB5B, AKT2, CBX4, THPO, NPLOC4, DPM1, KPNA4, PPA1, TEX264,
UNKL, RABEP2, CLU, NIBAN2, RSPRY1, NDE1, TCEA1, PAXBP1, CFL2, ANXA2, CPSF6, SSB, FGD2, CAPZB, ANKHD1, OCIAD1, PDS5B, SOD3, CDH1, MTMR3, TAGAP, SLC12A7, KIRREL1, CAPG, MT1G,
ASPSCR1, GLRX, YWHAB, HECW2, RPS21, ADCY9, SYVN1, OSTF1, UBXN1, KMT2C, LAMP2, SGCD, HS3ST3B1, LRRK2, ZNF569, UBE2O, HDLBP, SDSL, UNC13D, PJA2, SLC25A15, FBN1, ZNF17, HBB, LRPAP1,
ERCC6L2, P4HB, KRT14, UFL1, PTPRK, RAB6A, TMEM131, UBAP1, UBL5, ATP5MC1, RBBP6, ABCG5, SNX3, N4BP2L2, NPY, NFYA, DGLUCY, RTRAF, DPEP1, PHF2, KAT6A, PHACTR4, AP2B1, ATG7, QKI,
SMIM1, PTGFR, HRH2, ST3GAL2, PPL, DOCK5, ITGAM, SLC16A7, ARHGAP15, SLC25A6, EEF1B2, MECP2, WBP11, AKR1D1, A1CF, BTN3A3, PALLD, CTDSPL2, G6PC1, ANXA4, SREBF1, CBX3, ATG2A, PRDX2, AGMAT,
THOP1, DDX24, P2RY11, TBC1D15, ADD2, CCDC51, HABP2, WIPF1, REXO2, UBE2E3, GSTA2, ZBTB21, NUDC, KCTD21, EIF3M, SULT2A1, CHMP2A, KCTD12, BLVRA, HAGH, AKAP11, ZBTB7A, THY1, HDAC4, GLYATL1,
HNF4A, EEF2, UPF1, SKP2, PGAM1, SPAST, TNS2, XPC, GALM, AP2A1, IYD, ESRP1, GOLGA3, DKFZP686D09174.1-001, PGC, SAAL1, DVL3, PMM1, TRIM47, CCDC92, DYNC1LI2, NUB1, KRT18, PITPNC1, COMMD7,
ST3GAL6, IRF2BP1, YBX1, PSMB3, EDC3, ASPH, ATP5MG, DPYSL3, TBC1D2B, AZI2, ACSM5, RNF169, SEC31A, PCYT2, YIPF5, MTRES1, TNFRSF10B, DDX18, DDX54, LECT2, NCBP1, FTH1, OCIAD2, COL6A3, DIXDC1,
TPD52, CLNS1A, SLC16A10, ZFP36L1, ANXA7, BLVRB, PGK1, PLEKHF2, PCBP2, VAMP3, TNC, SEC23A, GLT8D1, UBE4B, CDK11B, PTPN3, ABCD2, FYB1, HAL, CAMK4, TPMT, GABARAPL2, NUP88, KRT10, DYNC1H1,
PI4KB, LRCH3, TBC1D10B, DERA, SEC14L2, LMAN2, MPO, WDR1, MBD1, SRP72, HNRNPH3, SPATS2L, CYFIP1, ARF1, DCPH1, ARHGAP23, CSTA, RRP7A, MARCKSL1, PKP4, SLC9B2, ATP6V1H, CEP350, RTKN, STAM2,
NFKBIB, FCN3, GPAT3, RPL11, DHRS7, TYMP, BBX, GTSE1, ACY3, MYO1B, DUT, RAD17, NUFIP1, DCN, HIP1R, PRPH, AGT, VIPAS39, PPIA, KIF5B, NUP58, IRS2, PMPCB, SHROOM2, ZNF395,
KHK, UBR7, PACSIN2, GLO1, RBM3, KDM2A, CKAP4, PDIA5, ACP1, PTHLH, HRC, ZNF235, ARHGAP4, DPY30, ZBED1, MTSS2, BMP1, BRD4, CPVL, EPPK1, MCRS1, POTEI, PBXIP1, RNF31, PTS,
ERAP1, ZFHX4, HSPE1, GSTM1, DECR1, IRF3, KRT9, RPL31, SLC22A9, SG223_HUMAN, ABCD1, B2M, WAPL, WDR44, PRG2, DYNC1LI1, POLR1G, MLH1, BCL2L13, ZNF230, TRPV2, SLC4A1AP, PTPN11, PLS3, ACSS2,
RABL6, RBSN, ADSS1, GTPBP1, USP34, MDH1, MAP4K4, FOXA3, AP4E1, TRRAP, POFUT1, ACAD9, SLC25A17, NEMP1, SHB, GATAD2A, CGN, PPARA, CRYZ, ERP44, ZNF358, OSBP, RPL6, PLCL2, LTA4H,
PPBP, ARL6IP4, PAXX, IL16, ART5, PAK4, MAP7D1, F2, TMEM245, SAP30BP, SPTA1, NADK2, ITGA11, POLR2B, BAIAP2L1, OSBPL9, AIMP2, ANO6, XDH, PTPN21, TGS1, ACLY, APOC1, BHMT2, RILP,
TLN2, STOM, ADCY6, ADAMTS20, FAHD1, SYNE2, IL1R1, FAH, MASP1, DAG1, IL6ST, AKR7A3, PELP1, LANCL2, FUT3, SCYL1, SLC19A1, EML1, FKBP4, ADGRA3, SND1, AMDHD1, ADIPOR2, COPS6, GOLGB1,
SERINC1, GLA, N4BP1, RAB3GAP1, ETHE1, UNC13B, APTX, HYCC2, PYGL, KAT2A, HUWE1, EFEMP2, GSTT2B, ANGPTL6, GSTK1, PTGFRN, FTSJ3, NRCAM, ENPP7, ITIH3, RPS12, GCLM, QRICH1, ATP4B, SLCO2B1,
PPP1R12A, FRMD4A, PPIL4, CREB3L3, SETD2, ZNF652, ANGPT1, RECQL, KCTD3, WWC3, DHX15, AVEN, BAIAP3, STS, OSTM1, ATP2A2, TAOK2, CCDC25, CNDP2, NDUFS8, PNPLA6, STIP1, USP28, UNC119B, ENAH,
MPHOSPH6, TRAF3IP2, APC, NANS, RICTOR, SERPINF1, ARMCX3, BCL2L2-PABPN1, ATP5PO, LEAP2, CLRN3, SERPINA5, TMEM11, NAGS, CHDH, SUMF1, DHX8, CCDC85C, PVR, TATDN3, ANXA6, CIRSR, ZNF621, PCM1, DCAF11,
RNPEP, ADK, RPS3A, TLE4, CAD, SLCO1B3, PDAP1, SSBP1, PEA15, TBC1D25, PSMD7, SNIP1, PDLIM4, DNTTIP2, USP10, STAT3, APOL2, GPRC5C, PARD3B, SDR9C7, CPB2, PSMA4, WAC, PURA, PRPSAP2,
SPTAN1, IBA57, NAGLU, LYST, GNB2, TBC1D22B, H2AC8, PDIA3, TRIM56, MCMBP, BCKDHB, OGDHL, ATXN2L, CIAO1, ROBO4, PSMC6, PUM2, SCML1, SFXN1, CCDC88B, SRRM1, AFM, WDR11, MVD, CES3,
CD2AP, VPS53, NSMCE3, WDR46, RGL2, TTR, MT1E, PHYH, EIF3A, TFIP11, ATL2, SNX14, HNRNPL, MSL1, LAD1, LARP4, SH3KBP1, ACE, TPX2, TFR2, TSLIG3A, VCL, INHBC, MTMR12, PLA2G2A,
CD163L1, MSMO1, TAB1, PCYOX1, MPV17, DNASE1L3, HBQ1, BCAR3, ABHD2, ESYT1, HIVEP1, PAPSS2, MSRA, RAB14, A1BG, MTMR9, MIEF1, DNAJC25, SAP130, CYP2D6, SACK1H, CMIP, ASGR2, RFC1, NEFH,
RAP1GAP2, VCAN, FLAD1, PCBP1, SERBP1, ABL1, UBXN2B, SEC13, UCHL5, GTF2H1, CSE1L, MPRIP, CROCC, MYRIP, RBM25, INPP5F, TNIP2, PDK1, ZNF629, MTMR1, S100A10, WAS, RPS13, TMEM248, KPNA5,
ZC3H11A, HPCAL1, ISOC1, TALDO1, LATS2, EEF1D, RPL23A, ACE2, BGN, PRKAR2A, UCHL3, ZFHX3, NR1H3, FASTKD2, MYH14, ALDH7A1, AGAP3, COX7A2, UBB, SUN2, ICAM1, BAIAP2, TAT, DPYD, SMARCC2,
PDE4DIP, NUP155, UGGT1, SGTA, PRDM2, BCL2L12, CD46, PTRHD1, LIPC, FAM89B, SNX2, NDUFAB1, SIPA1L3, CPM, TATDN1, DLAT, PEBP1, MYCBP2, CTNNBL1, CDC42EP4, DIABLO, GSTT1, STK4, DLGAP4, PI4KA,
SOD2, TXNDC12, CLN6, SP110, GYG2, TTC38, SLU7, BET1, B3GAT3, UGT1A3, ENGASE, PDK2, ATP5PF, THYN1, PPM1A, API5, LRRFIP1, CHMP2B, ARFGAP3, TINAGL1, SFPQ, SCML2, AKR7A2, CEACAM1, CLTC,
BRD7, RSF1, UROC1, PPP1CB, TAOK3, CAT, TRIQK, EP400, CYSRT1, TRIM24, SETD7, FOXK1, CYTH4, DENND2A, DYNLRB2, ATP5MGL, NAXD, SIN3A, TOM1L1, GDA, NFRKB, RIPK2, MYSM1, NFIL3, TPM3,
RBBP4, TTC1, SIVA1, SPG21, SCN7A, PSMD5, CLIC2, MTOR, ECM1, GNA15, CLEC14A, GPD1, AKT1, TNPO1, ARHGEF5, PPP2CB, CHGA, SDHAF3, RRP1, L3MBTL3, CCDC88A, JAK1, RPL30, TMED6, TOP2B,
LCP2, EPC2, PSMB10, RPL5, AKAP9, SLC9A6, TBC1D4, FOXRED2, TNIP1, GNAQ, PITPNM3, MCM8, HLA-A, SORD, PFDN2, MECOM, ECHDC1, NPRL3, COASY, YWHAQ, ZFYVE26, HDAC6, SLC51B, HMG20A, PDE3A,
WDR83OS, SEC61A1, TPT1, LMNA, ZHX2, MYOT, FGL1, CD5L, NME1, PHF10, EIF3C, TFG, LRBA, CD14, CRP, SNX5, SEPHS1, VRK2, LAMA1, PILRA, GPLD1, CYP3A4, CCNL2, UBXN2A, PCDHGC3,
NAA38, CLASP1, GTF3C1, TP53I11, ETFA, PRPSAP1, FAF2, LMCD1, TERF2IP, AHDC1, PTDSS2, HACL1, ALG5, CDHR5, XPNPEP1, PREB, HDGF, SULT1A2, TPP1, SARDH, WDR33, POLR2F, PBX2, ITIH1, USP15,
CCT2, HNMT, CAMK2D, SLC25A47, DNMT1, ACD, KIF1B, HSP90AA1, PYGB, HNF1A, ADGRA2, SLC25A4, EVA1B, CCDC22, PLEKHO1, FUT5, SRPK1, SSR2, SRSF11, RREB1, SLC2A4RG, TMEM259, POU5F1B, ZCCHC8, ILF3,
SLC35A1, ALB, ALDOB, DBI, EMC10, THOC5, SEMA4C, SEPHS2, PRDX6, ADRM1, MTR, AFG3L2, IGSF9, TTPA, UBA6, APOF, DNAJB11, CANX, PIEZO1, PSMD3, HLA-C, TGM2, EIF4A2, EHBP1, CPEB3,
FERMT2, MOCS2, CRTC2, ERF, FIS1, TERF1, SALL1, APOB, AGFG1, ACOX2, MYL12A, BAP1, CDH6, THRAP3, SF3A1, DBT, MED21, HNRNPF, NOP56, DCAF1, NXN, HNRNPA3, KRT76, SELENBP1, SETX,
H0YN99_HUMAN, ADIRF, GFPT1, GIPC2, BANP, VRK1, RPS6KA3, HP1BP3, C5orf15, RPL12, ADA2, UBA52, TJP2, SYNJ2, TRAPPC3, SMARCA2, GATAD2B, IRAG1, PLXDC2, TRIAP1, ELP6, PTK7, DDX17, BCR, AP2S1,
F9, ZC3H14, POGLUT3, AHR, MTHFS, GMFB, RDH16, DLST, PFKFB2, NDUFA12, SEC24A, EAF1, EHD3, GAMT, PRKDC, PRCP, NID2, OXR1, APOBR, MRC2, IMMT, LBR, CD47, MON1A, NAV2,
XRCC1, MAST4, DFFA, CADM1, EIF2B3, USP42, EXOC3L4, CMAS, RPL10, STX5, PRKCB, ORAI1, ANKRD13A, CAV2, C9, TNNT3, ASAP1, SLC3A2, PHIP, ZCCHC3, TLR8, CFH, PUF60, COPS5, NDUFV2,
PHYKPL, PSMA6, LEO1, ACACB, SCAF11, GFER, SH2D4A, OAT, GAA, ZNF787, EPDR1, UBR1, ATP1A3, FAM110B, EIF3H, RPS2, DAZAP1, LIMD1, CA5A, REEP4, HEXIM2, ACAP2, JPT2, FABP1, DCTD,
GAPVD1, IKBKB, MYEF2, RPL22, SEC61B, SMARCA4, UBE2J1, THAP7, OSBPL11, RALGPS2, FUOM, SPG11, CHM, ITPR3, TXNDC5, PUS1, HPSE, GDI2, EED, KRT6A, RIF1, ANKRD17, ECHDC3, EXOSC9, CAPNS1,
PSMA7, PCF11, ATP23, POLR3E, SEC24D, ZC3H13, ZFYVE16, UROS, MINDY1, ESD, SUGT1, ABCD3, KCTD18, VASP, CDR2, ARPC5, ITIH4, DCTN2, ARK2C, NBAS, GLDC, PHB1, SNX1, SLC11A2, ITGA6,
UBP1, CD247, CTH, FBXW9, ATL3, ZFYVE9, KGD4, RBBP7, VWA8, FBLN5, ASL, RALGAPA1, IVD, VNN3P, PPA2, PTPRCAP, NDUFS1, SHMT2, COXFA4, GPER1, SLIRP, DDX3X, EIF4G3, NPC1, MRGPRD,
CARMIL2, PSAP, C6orf120, SBF2, ATP13A1, PLD1, TLR1, TRIM41, HNRNPC, TMPO, MAVS, INPP5D, KMT2A, METAP2, SCAP, CYP4X1, MFF, HIBCH, CFHR1, ABCA10, ADH5, HNRNPA0, SULT1E1, SYBU, PTPN18,
SSR1, FAM3C, HSD11B1, SIGLEC15, WASH6P, PCTP, PLGLB1, CCDC8, CARHSP1, ARHGDIB, APOD, GPKOW, ANP32B, NNT, DCTN1, TUSC2, CCDC91, CREBBP, DNMBP, AP1G2, TAF15, DOCK6, SHROOM3, PDE8A, GALNT2,
SIRT2, FUCA2, ITPRID2, PKD2, NUDT16, LAMP1, USP7, LEPR, SYMPK, RNF213, RGL1, MTMR4, SEPTIN4, CPTP, PKM, MRTFB, SERPINB3, AGA, SIGMAR1, ZBTB7B, DNPEP, CHCHD3, CMBL, MPST, IMPDH2,
GCN1, IDNK, DES, FOXP1, CIDEB, NONO, AKAP7, LASP1, GCAT, APOC4, COMMD2, ATG9A, CAMK1D, RALY, ZNF483, BCL6, KDM4B, PON2, PSG4, STEAP4, UGT2B15, SDHC, MTHFR, SRCAP, THEM6,
SAA4, DEFA1, PCMT1, HELQ, MYO9A, GIGYF1, SMARCAL1, C6, SFSWAP, EPCAM, ABCB4, ARHGAP31, NAA30, EIF4G1, BCORL1, HSD17B13, COPA, RPL35, MME, EVI5L, VCPIP1, MTHFD2, EFNB1, SUB1, GRAMD1C

Term: liver
1: A large very vascular glandular organ of vertebrates that secretes bile and causes important changes in many of the substances contained in the blood (as by converting sugars into glycogen which it stores up until required and by forming urea). 2: Any of various large compound glands associated with the digestive tract of invertebrate animals and probably concerned with the secretion of digestive enzymes.
Identifier: BTO:0000759
Parent terms: is a digestive gland; is a viscus
Child terms with annotated genes: hepatocyte (4); nonparenchymal liver cell (1)
